GRAM domain
Homo sapiens, Harmonizome dataset InterPro Predicted Protein Domain Annotations

Link: https://www.ebi.ac.uk/interpro/entry/IPR004182
Set type: protein domain
Association: protein-protein domain associations by sequence similarity to domain signatures
Measurement: association by computational motif search

Genes (18):
- GRAMD1B (GRAM domain containing 1B)
- TBC1D8B (TBC1 domain family member 8B)
- MTM1 (myotubularin 1)
- WBP2NL (WBP2 N-terminal like)
- TBC1D9B (TBC1 domain family member 9B)
- TBC1D9 (TBC1 domain family member 9)
- MTMR2 (myotubularin related protein 2)
- GRAMD1A (GRAM domain containing 1A)
- MTMR1 (myotubularin related protein 1)
- GRAMD2B (GRAM domain containing 2B)
- WBP2 (WW domain binding protein 2)
- SBF2 (SET binding factor 2)
- GRAMD4 (GRAM domain containing 4)
- SBF1 (SET binding factor 1)
- NSMAF (neutral sphingomyelinase activation associated factor)
- GRAMD1C (GRAM domain containing 1C)
- TBC1D8 (TBC1 domain family member 8)
- GRAMD2A (GRAM domain containing 2A)
